Gene list: G72291OX
Species: Homo sapiens
Database: Harmonizome dataset GlyGen Glycosylated Proteins
Link: https://glygen.org/glycan/G72291OX
Set type: glycan
Association: protein-ligand (chemical) associations curated from protein association studies
Measurement: association by literature curation

Genes (104):
- A2M (alpha-2-macroglobulin)
- ABI3BP (ABI family member 3 binding protein)
- AEBP1 (AE binding protein 1)
- AHSG (alpha 2-HS glycoprotein)
- ALCAM (activated leukocyte cell adhesion molecule)
- ANPEP (alanyl aminopeptidase, membrane)
- APOB (apolipoprotein B)
- APOD (apolipoprotein D)
- APOH (apolipoprotein H)
- ASAH1 (N-acylsphingosine amidohydrolase 1)
- CADM1 (cell adhesion molecule 1)
- CD14 (CD14 molecule)
- CD276 (CD276 molecule)
- CFB (complement factor B)
- CFH (complement factor H)
- CGA (glycoprotein hormones, alpha polypeptide)
- CGB3 (chorionic gonadotropin subunit beta 3)
- CLN5 (CLN5 lysosomal BMP synthase)
- CNTN4 (contactin 4)
- COL12A1 (collagen type XII alpha 1 chain)
- COL6A1 (collagen type VI alpha 1 chain)
- CP (ceruloplasmin)
- CPVL (carboxypeptidase vitellogenic like)
- CTSC (cathepsin C)
- DCN (decorin)
- EGFR (epidermal growth factor receptor)
- ELANE (elastase, neutrophil expressed)
- F2 (coagulation factor II, thrombin)
- F3 (coagulation factor III, tissue factor)
- F8 (coagulation factor VIII)
- FGB (fibrinogen beta chain)
- FGG (fibrinogen gamma chain)
- FN1 (fibronectin 1)
- GAA (alpha glucosidase)
- GBA1 (glucosylceramidase beta 1)
- GGH (gamma-glutamyl hydrolase)
- GLA (galactosidase alpha)
- GLB1 (galactosidase beta 1)
- GPNMB (glycoprotein nmb)
- HP (haptoglobin)
- HPX (hemopexin)
- HSPG2 (heparan sulfate proteoglycan 2)
- IGHA1 (immunoglobulin heavy constant alpha 1)
- IGHA2 (immunoglobulin heavy constant alpha 2 (A2m marker))
- IGHG1 (immunoglobulin heavy constant gamma 1 (G1m marker))
- IGHG2 (immunoglobulin heavy constant gamma 2 (G2m marker))
- IGHG3 (immunoglobulin heavy constant gamma 3 (G3m marker))
- IGHG4 (immunoglobulin heavy constant gamma 4 (G4m marker))
- IGHM (immunoglobulin heavy constant mu)
- IL1RAP (interleukin 1 receptor accessory protein)
- ITGA2 (integrin subunit alpha 2)
- ITGA5 (integrin subunit alpha 5)
- ITGB1 (integrin subunit beta 1)
- JCHAIN (joining chain of multimeric IgA and IgM)
- KLK3 (kallikrein related peptidase 3)
- LAMA4 (laminin subunit alpha 4)
- LAMC1 (laminin subunit gamma 1)
- LAMP1 (lysosome associated membrane protein 1)
- LAMP2 (lysosome associated membrane protein 2)
- LGALS3BP (galectin 3 binding protein)
- LRG1 (leucine rich alpha-2-glycoprotein 1)
- LRP1 (LDL receptor related protein 1)
- LTF (lactotransferrin)
- LUM (lumican)
- MAN2B1 (mannosidase alpha class 2B member 1)
- MAN2B2 (mannosidase alpha class 2B member 2)
- MET (MET proto-oncogene, receptor tyrosine kinase)
- MFGE8 (milk fat globule EGF and factor V/VIII domain containing)
- MPZL1 (myelin protein zero like 1)
- MXRA5 (matrix remodeling associated 5)
- NAGA (alpha-N-acetylgalactosaminidase)
- NAGLU (N-acetyl-alpha-glucosaminidase)
- NRG1 (neuregulin 1)
- NTRK2 (neurotrophic receptor tyrosine kinase 2)
- ORM1 (orosomucoid 1)
- PAEP (progestagen associated endometrial protein)
- PCYOX1 (prenylcysteine oxidase 1)
- PIGR (polymeric immunoglobulin receptor)
- PIP (prolactin induced protein)
- PLBD2 (phospholipase B domain containing 2)
- PLD3 (phospholipase D family member 3)
- PLXNB2 (plexin B2)
- PON1 (paraoxonase 1)
- POSTN (periostin)
- PPT1 (palmitoyl-protein thioesterase 1)
- PSAP (prosaposin)
- PTK7 (protein tyrosine kinase 7 (inactive))
- PTPRM (protein tyrosine phosphatase receptor type M)
- QSOX1 (quiescin sulfhydryl oxidase 1)
- SERPINA1 (serpin family A member 1)
- SFRP4 (secreted frizzled related protein 4)
- SIGLEC14 (sialic acid binding Ig like lectin 14)
- SPARC (secreted protein acidic and cysteine rich)
- SPON1 (spondin 1)
- SSR1 (signal sequence receptor subunit 1)
- SYPL1 (synaptophysin like 1)
- TEK (TEK receptor tyrosine kinase)
- THBS1 (thrombospondin 1)
- TM9SF3 (transmembrane 9 superfamily member 3)
- TNC (tenascin C)
- TNN (tenascin N)
- TPP1 (tripeptidyl peptidase 1)
- TSPAN1 (tetraspanin 1)
- VTN (vitronectin)
